protein insertion into membrane
Sus scrofa, Gene Ontology annotations

The process that results in the incorporation of a protein into a biological membrane. Incorporation in this context means having some part or covalently attached group that is inserted into the the hydrophobic region of one or both bilayers.

Identifier: GO:0051205
Synonyms: integral membrane protein localization; integral membrane protein positioning; membrane protein localization; membrane protein positioning; protein-membrane insertion
Parent terms: is a establishment of protein localization to membrane; part of intracellular protein localization; part of membrane organization
Child terms with annotated genes: protein insertion into ER membrane (25); protein insertion into mitochondrial membrane (9); protein insertion into plasma membrane (2)
Aspect: biological process
Evidence codes: IBA biological aspect of ancestor; IEA electronic annotation

Genes annotated directly (7):
- RTP4 (receptor transporter protein 4): involved in, IBA
- RTP1 (receptor transporter protein 1): involved in, IBA; IEA
- GRIN3B (glutamate ionotropic receptor NMDA type subunit 3B): involved in, IEA
- RTP2 (receptor transporter protein 2): involved in, IBA; IEA
- COX18 (cytochrome c oxidase assembly factor COX18): involved in, IEA
- RTP5 (receptor transporter protein 5 (putative)): involved in, IBA
- RTP3 (receptor transporter protein 3): involved in, IBA

Further genes annotated to more specific terms (35):
- TOMM70 (translocase of outer mitochondrial membrane 70)
- EMC9 (ER membrane protein complex subunit 9)
- CCDC47 (coiled-coil domain containing 47)
- MTX1 (metaxin 1)
- EMC1 (ER membrane protein complex subunit 1)
- GET1 (guided entry of tail-anchored proteins factor 1)
- WDR83OS (WD repeat domain 83 opposite strand)
- MMGT1 (membrane magnesium transporter 1)
- GET3 (guided entry of tail-anchored proteins factor 3, ATPase)
- MAIP1 (matrix AAA peptidase interacting protein 1)
- TMEM126A (transmembrane protein 126A)
- EMC3 (ER membrane protein complex subunit 3)
- OXA1L (OXA1L mitochondrial inner membrane protein)
- LOC100738720 (myelin and lymphocyte protein)
- TRAM2 (translocation associated membrane protein 2)
- BCS1L (BCS1 homolog, ubiquinol-cytochrome c reductase complex chaperone)
- BAG6 (BAG cochaperone 6)
- EMC6 (ER membrane protein complex subunit 6)
- GET4 (guided entry of tail-anchored proteins factor 4)
- EMC10 (ER membrane protein complex subunit 10)
- MAL (mal, T cell differentiation protein)
- TMCO1 (transmembrane and coiled-coil domains 1)
- SEC61A1 (SEC61 translocon subunit alpha 1)
- EMC8 (ER membrane protein complex subunit 8)
- RAB5IF (RAB5 interacting factor)
- NCLN (nicalin)
- TMEM147 (transmembrane protein 147)
- TRAM1L1 (translocation associated membrane protein 1 like 1)
- WNK1 (WNK lysine deficient protein kinase 1)
- MTCH1 (mitochondrial carrier 1)
- CAMLG (calcium modulating ligand)
- EMC2 (ER membrane protein complex subunit 2)
- EMC4 (ER membrane protein complex subunit 4)
- MTX3 (metaxin 3)
- LOC100626015 (BOS complex subunit NOMO1)
